Organism: Mus musculus
Source: Gene Ontology annotations
Aspect: biological process
Evidence codes: IEA electronic annotation; IMP mutant phenotype; ISO sequence orthology

Genes annotated directly (3):
- Bche (butyrylcholinesterase): involved in, ISO; IEA
- Myc (Myc proto-oncogene, bHLH transcription factor): acts upstream of or within, IMP PMID:12970677
- Adora2a (adenosine A2a receptor): involved in, ISO; IEA

Genes annotated directly: involved in, IEA (8):
Cpt1a, Dhx15, Hes1, Pdx1, Ptch1, Setd2, Sox17, Uqcrc1

Further genes annotated to more specific terms (111):
Abat, Adcy8, Adgrl3, Adra1b, Adra2a, Bcl2l1, Bdnf, Blm, Cacna1s, Cacng4, Cad, Cartpt, Casp3, Casp6, Casp7, Casq2, Ccna2, Cdk5, Chrnb2, Cnr1, Comt, Cpe, Creb1, Crebbp, Crh,
Crhbp, Crhr1, Dlg4, Dnmt3a, Drd1, Drd2, Drd3, Drd4, Drd5, Ehmt2, En1, Fadd, Fancb, Fkbp1a, Fosb, Fyn, Gabrb3, Gnal, Gprin3, Gria1, Grin1, Grm2, Gstm7, Hdac1, Hdac5,
Hnmt, Homer1, Homer2, Hsp90aa1, Hspd1, Htr1b, Htr2a, Irs1, Mapre3, Mdm2, Mecp2, mt-Nd6, Mtor, Ncam1, Nedd8, Nos1, Npy1r, Oprk1, Oprl1, Oprm1, Oxt, Parp1, Pgr, Pitx3, Pnoc,
Ppp1r1b, Ppp1r9b, Ppp2r2a, Ppp5c, Prkaa1, Prkaa2, Prkce, Prkcg, Prss2, Rad51, Recql5, Ryr1, Ryr2, Ryr3, Sdk1, Selenon, Slc1a1, Slc1a2, Slc1a3, Slc6a3, Slc6a4, Slc8a1, Smad3, Smpd1, Snca,
Spidr, St8sia2, Star, Tacr3, Tgm2, Tmem38a, Tmem38b, Trpa1, Trpv1, Xlr4a, Xlr4b

GO term: response to alkaloid
Any process that results in a change in state or activity of a cell or an organism (in terms of movement, secretion, enzyme production, gene expression, etc.) as a result of an alkaloid stimulus. Alkaloids are a large group of nitrogenous substances found in naturally in plants, many of which have extracts that are pharmacologically active.
Identifier: GO:0043279
Parent terms: is a response to nitrogen compound
Child terms with annotated genes: response to isoquinoline alkaloid (22); response to caffeine (20); response to cocaine (67); cellular response to alkaloid (40); response to staurosporine (4); response to camptothecin (6)
